# ZBTB44 (zinc finger and BTB domain containing 44)

Organism: Homo sapiens
Source: ChEA3 tissue library, hematopoietic
Content: genes co-expressed with the factor in samples of this tissue

Co-expressed genes (300):
RP11-317F20.2, SAPCD2P4, TPT1P7, VN1R25P, VN1R37P, MYNN, ZNF337, CTB-158E9.2, ERP27, VN1R40P, RP11-570J4.1, SRD5A3, RP11-263K19.8, GUSBP6, RP11-441M10.1, MIX23P1, KRT18P41, AC006195.2, RP11-316K19.3, RP11-142C4.4, RP5-867C24.1, PTAR1, ATP6V1E2, SSX2IP, ZNF91,
GLUD1P2, CCDC62, KRT18P26, RP11-502F1.2, RP11-281J9.1, RAB9AP4, ASIP, EIF4EBP1P1, SALL4P2, AC005017.2, AC004019.10, DPY19L1P2, MTATP6P25, RP11-760D2.4, MICB, BNIP3P42, MAPK8, AC092570.1, SLC38A11, CLNK, HSD17B7, REXO2, RP11-460G11.2, TECPR2, AC104058.1,
LMF1, RP11-407N8.4, CSHL1, RP11-87N3.6, ZNF100, RNF111, CSH2, AC083862.6, TRAV37, ST3GAL5, SNRPB2, PGAM1P2, RP1-28C20.1, GH2, CH17-124M20.1, RP11-232D9.1, APC2, RP11-496H1.1, CFL1P1, AC079807.1, WDR55, ZNF2, ARSG, CSH1, BNIP3P13,
RAG1, WDR54, RP11-15G8.1, CFAP263, RGS11, SMAD1, ENTPD3, RPL23AP68, FABP5P15, TSPAN33, RNASE10, PM20D2, UPK3B, CDK14, ERV3-1, CCDC200, RP11-282M24.1, RP11-420O16.2, CTB-180A7.8, ZNF630, GBP6, HSF5, INAVA, STKLD1, ATP11B,
AC006499.1, KDM7A, GTF2IRD1P1, RPL23AP44, DMAC2L, KLK7, TTLL10, SPIN2A, RP11-561C5.7, MRFAP1, CTD-2262B20.1, NCOA2, IGHD2-15, AC015688.3, NMBR, RAB33B, AL590762.6, MYOM1, IGHJ2, TMPRSS11B, CDK6, ZNF502, MYL12BP1, PRSS29P, IGFL2,
UTP3, RPL21P65, PHF7, ARSF, DRC5, ADAMTS7P1, RP11-267M23.7, SESN1, BMAL2, RSL24D1P3, KCNK10, CASP3P1, SNX19P1, PRPS1L1, ADRB3, HSPA2, RTF2, RP11-493L12.6, ZNF528, FIP1L1, ASLP1, KDM3A, RP11-266L9.1, LGALS7, AC009506.2,
CSPP1, RAB11FIP1P1, FBXO34, GLI2, IRGC, ARGFXP1, KIF24, AC244489.1, TCHP, LRRC56, GFI1, LIPE, RP11-6K23.1, CTD-2347I17.1, RP11-627K11.1, ZNF578, SLC7A5P1, CELA3B, MRPS10P2, RASL11A, ABCC11, USP30, AP000347.4, CEP162, IGFL1,
RGS9, TMEM39B, AKAP7, ZNF121, AC104698.2, LMOD2, RP11-572P18.2, TMEM130, ZMYND12, MCMDC2, CFAP144P1, ARMC8, ARMH1, SMIM10L1, MDM4, RP3-405J10.5, RESF1, PCDHB14, CLIC6, PPP1R12A, RP11-553E24.1, CTA-246H3.11, SDHAP3, RP11-295B17.6, BRD3OS,
STRIP1, PIWIL3, DHX29, CTB-75G16.1, AC007563.4, SPRY1, RP11-382A20.1, ACSM6, AC074141.3, RPL23AP26, MIR1915HG, PAX3, ITSN2, RP11-449J3.3, FGD5P1, YPEL5P3, RP11-58E21.1, RP11-55J15.2, CPLX4, RPL23AP65, ZNF140, RAB3IP, PPP2R5E, RPL21P119, ANKRD34A,
AC069213.4, GALNT9, NUDT7, KB-1562D12.3, ZMYM6, BNIP3P16, HNRNPFP1, RP11-260N14.1, ZNF602P, PTCD3, DUXAP7, YWHAQP5, CDRT4, CFHR4, NPIPA8, ZMAT1, RPS4XP5, SAAL1, OR7A19P, RPL23AP22, AC007906.1, LY6G5C, RP11-734J24.1, PCDHGB6, VASH2,
HHIP, DYRK3, RP11-66N11.6, RP11-241I20.4, SNURF, POGLUT2, PDZK1P1, DNAJC24, NPM1P25, ETAA1, DUSP10, PDCD4, CCDC60, ZNF740, HSPBAP1, WBP2NL, RP11-564A8.4, WNK3, RBL1, IL1RAPL1, VN1R2, SH3TC1, RBM39, TGIF1, CPT1B,
ZNF853, SART3, KIT, BMP7, ETNPPL, HMGN2P10, LRRC74BNL, MTND4P30, ADGRG6, SDHDP1, RPL36AP33, GSDMB, AC073657.1, AC010468.1, SLK, OR5M1, GAREM2, MOGAT3, FRMD3, STYK1, SAP18P2, APH1B, KCNT1, INF2, POLD2P1
